# calmodulin-lysine N-methyltransferase activity

Organism: Drosophila melanogaster
Source: Gene Ontology annotations
Aspect: molecular function
Evidence codes: IBA biological aspect of ancestor; IEA electronic annotation

Catalysis of the reaction: S-adenosyl-L-methionine + calmodulin L-lysine = S-adenosyl-L-homocysteine + calmodulin N6-methyl-L-lysine.

Genes annotated directly (1):
- CG10947 (uncharacterized protein): enables, IEA; IBA

Identifier: GO:0018025
Parent terms: is a protein-lysine N-methyltransferase activity
